microRNA set: AUCAUCG
Species: Sus scrofa
Database: miEAA, miRBase Seed family mature

microRNAs (1):
ssc-miR-136-3p
